Organism: Mus musculus
Source: CellMarker 2.0
Tissue: Thymus
Condition: normal

Marker genes (2):
- Ccl21a (C-C motif chemokine ligand 21 (serine)): experiment (PMID 30968547)
- Ccl21b (C-C motif chemokine ligand 21B (leucine)): experiment (PMID 30968547)

Cell type: junctional thymic epithelial cell, Thymus
Papers: Cell-type-specific role of lamin-B1 in thymus development and its inflammation-driven reduction in thymus aging. Aging cell 2019 (PMID 30968547)
